Organism: Rattus norvegicus
Source: Gene Ontology annotations
Aspect: biological process
Evidence codes: ISO sequence orthology; ISS sequence or structural similarity

Genes annotated directly (1):
- Nf1 (neurofibromin 1): acts upstream of or within, ISO | involved in, ISS

Further genes annotated to more specific terms (99):
- Actr3 (actin related protein 3)
- Aspa (aspartoacylase)
- Atf5 (activating transcription factor 5)
- Bag1 (BAG cochaperone 1)
- Bin1 (bridging integrator 1)
- Bmp2 (bone morphogenetic protein 2)
- Bmp4 (bone morphogenetic protein 4)
- Clcf1 (cardiotrophin-like cytokine factor 1)
- Clcn2 (chloride voltage-gated channel 2)
- Clec16a (C-type lectin domain containing 16A)
- Cntn2 (contactin 2)
- Csf1r (colony stimulating factor 1 receptor)
- Ctnnb1 (catenin beta 1)
- Cxcr4 (C-X-C motif chemokine receptor 4)
- Daam2 (dishevelled associated activator of morphogenesis 2)
- Dab1 (DAB adaptor protein 1)
- Dag1 (dystroglycan 1)
- Dicer1 (dicer 1 ribonuclease III)
- Dll3 (delta like canonical Notch ligand 3)
- Dlx1 (distal-less homeobox 1)
- Dlx2 (distal-less homeobox 2)
- Drd3 (dopamine receptor D3)
- Dusp10 (dual specificity phosphatase 10)
- Dusp15 (dual specificity phosphatase 15)
- Egr2 (early growth response 2)
- Enpp2 (ectonucleotide pyrophosphatase/phosphodiesterase 2)
- Epha4 (Eph receptor A4)
- F2 (coagulation factor II, thrombin)
- Fgfr3 (fibroblast growth factor receptor 3)
- Gpr37l1 (G protein-coupled receptor 37-like 1)
- Gsx2 (GS homeobox 2)
- Hdac1 (histone deacetylase 1)
- Hdac1l (histone deacetylase 1-like)
- Hdac2 (histone deacetylase 2)
- Hes1 (hes family bHLH transcription factor 1)
- Hes5 (hes family bHLH transcription factor 5)
- Hmga2 (high mobility group AT-hook 2)
- Id2 (inhibitor of DNA binding 2)
- Id4 (inhibitor of DNA binding 4)
- Il1b (interleukin 1 beta)
- Il33 (interleukin 33)
- Il34 (interleukin 34)
- Il6st (interleukin 6 cytokine family signal transducer)
- Kdm4a (lysine demethylase 4A)
- Ldlr (low density lipoprotein receptor)
- Lif (LIF, interleukin 6 family cytokine)
- Lin28a (lin-28 RNA binding posttranscriptional regulator A)
- Lingo1 (leucine rich repeat and Ig domain containing 1)
- Mag (myelin-associated glycoprotein)
- Mbd1 (methyl-CpG binding domain protein 1)
- Mdk (midkine)
- Mecp2 (methyl CpG binding protein 2)
- Mir219-2 (microRNA 219-2)
- Mir219a1 (microRNA 219a-1)
- Mir23a (microRNA 23a)
- Mtor (mechanistic target of rapamycin kinase)
- Mycn (MYCN proto-oncogene, bHLH transcription factor)
- Myrf (myelin regulatory factor)
- Nkx2-2 (NK2 homeobox 2)
- Nkx6-1 (NK6 homeobox 1)
- Nkx6-2 (NK6 homeobox 2)
- Nog (noggin)
- Notch1 (notch receptor 1)
- Nr1d1 (nuclear receptor subfamily 1, group D, member 1)
- Nr2e1 (nuclear receptor subfamily 2, group E, member 1)
- Ntf3 (neurotrophin 3)
- Ntrk3 (neurotrophic receptor tyrosine kinase 3)
- Olig2 (oligodendrocyte transcription factor 2)
- Opalin (oligodendrocytic myelin paranodal and inner loop protein)
- Pparg (peroxisome proliferator-activated receptor gamma)
- Prmt5 (protein arginine methyltransferase 5)
- Prpf19 (pre-mRNA processing factor 19)
- Ptn (pleiotrophin)
- Ptpra (protein tyrosine phosphatase, receptor type, A)
- Ptprz1 (protein tyrosine phosphatase, receptor type Z1)
- Qki (QKI, KH domain containing RNA binding)
- Rela (RELA proto-oncogene, NF-kB subunit)
- Rheb (Ras homolog, mTORC1 binding)
- Rnf112 (ring finger protein 112)
- Rtn4 (reticulon 4)
- Serpine2 (serpin family E member 2)
- Shh (sonic hedgehog signaling molecule)
- Sirt2 (sirtuin 2)
- Slc45a3 (solute carrier family 45, member 3)
- Sox1 (SRY-box transcription factor 1)
- Spint1 (serine peptidase inhibitor, Kunitz type 1)
- Tcf7l2 (transcription factor 7 like 2)
- Tenm4 (teneurin transmembrane protein 4)
- Tgfb1 (transforming growth factor, beta 1)
- Tlr2 (toll-like receptor 2)
- Tmem98 (transmembrane protein 98)
- Tnfrsf1b (TNF receptor superfamily member 1B)
- Tnfrsf21 (TNF receptor superfamily member 21)
- Tp73 (tumor protein p73)
- Trem2 (triggering receptor expressed on myeloid cells 2)
- Ttbk1 (tau tubulin kinase 1)
- Wdr1 (WD repeat domain 1)
- Zfp365 (zinc finger protein 365)
- Zfp488 (zinc finger protein 488)

GO term: regulation of glial cell differentiation
Any process that modulates the frequency, rate or extent of glia cell differentiation.
Identifier: GO:0045685
Synonyms: regulation of glia cell differentiation; regulation of neuroglia differentiation
Parent terms: is a regulation of cell differentiation
Regulates: regulates glial cell differentiation
Child terms with annotated genes: regulation of microglia differentiation (1); regulation of Schwann cell differentiation (4); negative regulation of glial cell differentiation (36); positive regulation of glial cell differentiation (60); regulation of astrocyte differentiation (39); regulation of oligodendrocyte differentiation (57)
